Organism: Bos taurus
Source: Gene Ontology annotations
Aspect: cellular component
Evidence codes: IBA biological aspect of ancestor; IEA electronic annotation; ISS sequence or structural similarity

Genes annotated directly (6):
- LSM10 (LSM10, U7 small nuclear RNA associated): part of, IEA
- LSM11 (LSM11, U7 small nuclear RNA associated): part of, IBA; IEA
- SNRPB (small nuclear ribonucleoprotein polypeptides B and B1): part of, IEA; ISS
- SNRPE (small nuclear ribonucleoprotein polypeptide E): part of, ISS
- SNRPF (small nuclear ribonucleoprotein polypeptide F): part of, ISS
- SNRPG (small nuclear ribonucleoprotein polypeptide G): part of, ISS

GO term: U7 snRNP
A ribonucleoprotein complex that contains the U7 snRNA and is required for the 3'-end processing of replication-dependent histone pre-mRNAs.
Identifier: GO:0005683
Synonyms: snRNP U7
Parent terms: is a small nuclear ribonucleoprotein complex
